Gene list: SOX15_TARGET_GENES
Species: Homo sapiens
Database: MSigDB 2026.2.Hs, GTRD transcription factor targets
Description: Genes containing one or more binding sites for UniProt:O60248 (SOX15) in their promoter regions (TSS -1000,+100 bp) as identified by GTRD version 20.06 ChIP-seq harmonization.
Publication: PMID 30445619
Exact source: O60248

Members (6):
CELF2 NOTCH1 NCOR2-AS1 LNC-LBCS MTF2 MIR4674
